Organism: Homo sapiens
Source: Harmonizome dataset DisGeNET Gene-Disease Associations
Set type: disease
Association: gene-disease associations curated from genetic association studies
Measurement: genetic association by data aggregation from genome-wide association and other genetic association studies

Genes (20):
FXN, PAPPA, RIPK4, MEFV, PSTPIP1, ABCC8, FOSL1, PTPN12, ABCC11, RABEP2, NLRP3, IL1B, GLI3, TNF, DCC, IL1A, MVK, S100A8, CIBAR1, PTPN18

Set: Pyogenic Arthritis, Pyoderma Gangrenosum And Acne
Link: https://www.disgenet.org/browser/0/1/0/C1858361
